Organism: Mus musculus (genes given as human orthologs)
Source: Harmonizome dataset Allen Brain Atlas Adult Mouse Brain Tissue Gene Expression Profiles
Set type: tissue
Association: gene-tissue associations by differential expression of gene across tissues
Measurement: gene expression by in situ hybridization

High expression (228):
RLN3, SPTLC3, C1QB, OR2T8, RNF152, AMBN, TRIM59, NR1H4, BCKDHB, NECAP1, ST3GAL3, PDGFRL, TSSK4, TESPA1, TXNL4A, PCMTD1, PPM1A, CISH, FGD5, RAB30, CORIN, FAM124B, FGFR4, AP3S2, CA13,
MNS1, SEC24A, ZSCAN10, KLHDC8A, ANKRD24, AKAP8, IFT70B, EEF1D, FAM8A1, PGGHG, KIF26A, UBL3, GLRB, ROPN1L, SLC17A8, ACSL5, ORAI1, GLS, SLC22A3, CDH23, SACK1D, RAB5A, NSUN4, TPH2, HR,
PFKFB2, INSL6, PEPD, ACRBP, ITGB5, TFF3, UBE2J1, OPTN, VPS52, IQCJ, NDUFB9, MAPK13, MCRIP1, RASSF1, ELMO1, ITSN1, PGM3, USP48, SNRPD2, ERMP1, CA3, MRPL35, NSUN6, RAF1, USP39,
GNAT2, HCAR2, NANOG, SLC35H1, BRMS1L, ANKS3, OSBPL5, EMX2, OR13C8, GMPS, VSNL1, SOX5, KRT16, TWIST2, NME5, OR1L8, HAPLN2, SPAG4, COG5, SEMA4C, DDX47, DNAJC1, YWHAE, BAP1, RNF166,
CHP1, ATP6V1B2, SLC7A13, FAM78B, DDIAS, CSTB, SRGAP3, DNLZ, PRPF40B, POU2AF3, NDOR1, PBDC1, LTN1, TAS2R7, SYNJ1, IL1RAPL2, MKKS, ENPP5, NYX, FCF1, CCDC124, SPAST, TMEM127, ODF4, AMD1,
RELA, KRTCAP2, YARS1, SLC5A1, SLC6A4, FAN1, EIF2B3, MSTO1, CHCHD5, PTPN7, COPA, LTAP1, SRFBP1, B3GAT3, KDM2B, SLC39A7, FBXO3, KLHDC3, CD36, PHKB, EMD, STAT6, MSX1, MED19, FGFR1,
PPP4R1, SDCBP, RUSC2, SPTSSB, ATAD3A, WEE1, GPHN, COMTD1, OR4Q3, ANXA4, TMEM165, CBFA2T2, COPG1, WDFY3, ALLC, PRSS56, WWP2, CLCA2, STK39, LYNX1, TCN2, OTOR, TLL1, RMI1, FBP2,
DENND5A, ZNF202, MMACHC, SMAD5, TMEM106B, ZSCAN29, CRAT, VCAM1, AP3B1, FNDC8, MINPP1, PPP1R3D, DCC, CLEC4D, GPR37, SLC16A9, EMC6, PIK3R4, GUCY2F, OR56A3, SDAD1, RAB11A, A1BG, ATG9B, TONSL,
TBXAS1, MCCC1, ADH1C, CSTF2, SLC25A17, SLC31A1, GLTPD2, PDCD6, TUBGCP3, KPNA1, ZRANB1, SH2D7, FAM163A, MTRFR, PCDHAC1, AMPD3, CAPZA1, MED21, DDX3X, VPS29, PLOD2, AGPAT3, RPGRIP1L, SCRIB, AMTN,
MYOM3, NMB, NUDT22

Low expression (230):
DHRS7B TRIM45 SLC16A7 GPR156 TAS2R10 MTX1 GDPGP1 RCCD1 APOA1 TMEM202 GFER PDE8B POU4F2 CCDC122 CNKSR1 TTC13 NSMCE4A CPB1 TTC28 HPD TDRD6 OBP2B CCDC57 ICAM5 SLC22A16
GNRH1 LYG2 SLCO4C1 CCDC154 FAIM BSND SEPTIN12 WNT10A CCDC175 SPMIP8 SH3TC2 MYBPC1 LHX2 INSM1 SCUBE2 PCGF5 STKLD1 IL5RA KCNK5 CCDC182 HOXB9 LRRC8B VEGFC PPIL4 KCNK4
PFKFB1 FSTL4 CEP57 PHF21A ADAMTS13 MCOLN2 OR7C2 ORAI3 DDX54 OR6F1 PRSS46P ATP4B PRELID2 DBX2 SESN2 ERP27 CALHM6 CHRNG PRR15L SMO FCGBP ANG FIGLA KRT39 TNNI2
ANGEL1 CFAP96 ENAM MMP1 XPA RASL10A VSIG4 CEP57L1 XYLB GBGT1 MERTK SORCS2 DYTN SACK1A PLPP5 KCNG1 LCP2 ZC3H3 MYBPC3 LPAR4 KCTD13 OXNAD1 FBXO47 CRTC1 HERPUD2
TRAPPC6A MOS DAZ2 P2RY1 PCDH8 RBM22 ACTL7A CCDC73 LTBR SRA1 GMEB2 PEX11G SPATA4 PXDN STAC DGKI TOMM40 TET3 RAB3D HRH3 GRXCR1 TSLIG2 MSTN TMEM42 PPP1R3G
CBLIF ACVR2B OXT FBXO6 OSMR MRPL38 PCK2 DNAJC28 CLDN19 LSM1 TSLIG3A GINS3 MMD MAN2A2 DOT1L EPC2 MED25 MMP10 FEZF2 SLC41A1 DRP2 MEF2A PHRF1 EVPL ERAS
COX7A1 ACAP3 CABYR LRP4 DHX32 POR NDST3 H2AZ2 DPYD NLRP4 ECD FANCD2 G2E3 CSAD IL18R1 RAMP3 SERPINB9 C1orf53 STPG3 GABRA5 RRP9 CFAP57 CCR5 COL7A1 RASAL3
MCUB ARL13B VCPKMT ESRP1 GPR137C SLC28A1 ZNF608 SLC12A9 CRYGB TBC1D22B FIRRM CSE1L CCDC12 METTL4 MFAP5 ADAM21 CNBP CEL C11orf68 AP4S1 CA7 SHROOM4 OPN1SW ROBO2 TAS2R31
DLC1 TEN1 ZBTB33 UHRF2 IL17RD LINGO3 STYK1 NOC4L KLK12 ZDHHC2 XKR4 ZFAND1 C19orf67 CLHC1 HBEGF PTPRT SLCO2B1 LGSN POLR1F GEMIN8 FYRD1 ZNF287 SERTAD1 TIPE2 KIF6
ASRGL1 ZNF580 DSCC1 CFAP90 TARDBP

Gene list: medial part of r2B
